# potassium channel activity (GO:0005267)

Organism: Caenorhabditis elegans
Source: WormEnrichr library GO Molecular Function AutoRIF
Set type: genes linked to the term through PubMed papers that mention both

Genes (30):
egl-6, kqt-3, cav-1, unc-36, egl-2, slo-2, exp-1, unc-93, rab-3, kcc-2, islo-1, abts-1, egl-19, mps-4, slo-1, egl-4, F46C5.9, gtl-1, sup-10, twk-7, sup-9, unc-103, unc-63, irk-1, unc-79,
exp-2, unc-43, egl-8, unc-64, kvs-1
